acetylation-dependent protein binding
Canis lupus familiaris, Gene Ontology annotations

Binding to a protein upon acetylation of the target protein.

Identifier: GO:0140033
Parent terms: is a modification-dependent protein binding
Aspect: molecular function
Evidence codes: IEA electronic annotation

Genes annotated directly (2):
- BRD2 (bromodomain containing 2): enables, IEA
- EP300 (E1A binding protein p300): enables, IEA
